Kinase: PHKG2 (phosphorylase kinase catalytic subunit gamma 2)
Species: Homo sapiens
Database: KEA3, mentha library
Content: binding partners from mentha

Interacting proteins (57):
LAMC1, NSUN4, DOK4, EYA2, ATAD3C, ATAD3A, EML4, FAM171B, PRKAA1, TNPO1, BZW2, COMTD1, YME1L1, HERC2, PEX10, PHKA1, CENPV, NPEPPS, FOXK1, PHKG1, MED23, PRKDC, SETDB1, CEP85L, PRKAG2,
MAGEA2B, GCN1, COXFA4, DRG1, PRKAG1, PHKB, ZC3H15, HAUS2, H3C12, VCP, TCEANC2, PPP1R3C, STUB1, SCO2, TP53, PRKAB2, PRKAB1, CLASP1, SCGN, VDAC2, RAC1, GTF3C5, HPS5, PHKA2, GAK,
ACACA, MPPED1, CDKN1A, H3-5, FASN, MYO19, UBE3A
